microRNA set: AUCAUUC
Species: Homo sapiens
Database: miEAA, miRBase Seed family mature

microRNAs (1):
- hsa-miR-382-3p
